Organism: Homo sapiens
Source: miEAA, NPInter mature

microRNAs (3):
- hsa-miR-382-5p
- hsa-miR-320b
- hsa-miR-129-5p

microRNA set: NONHSAG028166
